Relations of Homo sapiens DND1 in MSigDB transcription factor motif sets, through Pathway Commons

DND1 has its expression controlled by FOXJ2; HSF1; HSF2; NR3C1; PCBP1.